GO term: regulation of hemoglobin biosynthetic process
Species: Rattus norvegicus
Database: Gene Ontology annotations
Description: Any process that modulates the frequency, rate or extent of the chemical reactions and pathways resulting in the formation of hemoglobin, an oxygen carrying, conjugated protein containing four heme groups and globin.
Identifier: GO:0046984
Synonyms: regulation of haemoglobin biosynthesis; regulation of haemoglobin biosynthetic process; regulation of hemoglobin anabolism; regulation of hemoglobin biosynthesis; regulation of hemoglobin formation; regulation of hemoglobin synthesis
Parent terms: is a regulation of macromolecule biosynthetic process; is a regulation of protein metabolic process
Regulates: regulates hemoglobin biosynthetic process
Child terms with annotated genes: positive regulation of hemoglobin biosynthetic process (6); negative regulation of hemoglobin biosynthetic process (1)
Aspect: biological process
Evidence codes: ISO sequence orthology

Genes annotated directly (2):
- Eif2ak1 (eukaryotic translation initiation factor 2 alpha kinase 1): acts upstream of or within, ISO
- Fech (ferrochelatase): acts upstream of or within, ISO

Further genes annotated to more specific terms (6):
Slc6a9 Abcb10 Klf4 Prmt1 Slc25a37 Ldb1
